15885264-Table2
Homo sapiens, Harmonizome dataset GeneSigDB Published Gene Signatures

Study: PMID:15885264
Link: http://genesigdb.org/genesigdb/signaturedetail.jsp?signatureId=15885264-Table2
Set type: PubMedID
Association: gene-PubMedID associations by PubMedID of publication reporting gene signature
Measurement: association by data aggregation

Genes (22):
CCL5, CCR2, CD52, CD79A, COTL1, CYTH2, DBP, DNAJC1, FSCN1, GBP2, GIMAP4, GTF3C1, HSPA4, IGKC, IGLC2, KDR, LCP1, LTB, NR2F6, PTPRC, RGS2, TCF21
